NONHSAG031712
Homo sapiens, miEAA, NPInter mature

microRNAs (42):
- hsa-miR-1197
- hsa-miR-139-3p
- hsa-miR-141-3p
- hsa-miR-142-3p
- hsa-miR-146a-3p
- hsa-miR-146b-5p
- hsa-miR-152-3p
- hsa-miR-188-3p
- hsa-miR-200a-5p
- hsa-miR-200b-5p
- hsa-miR-200c-3p
- hsa-miR-216a-3p
- hsa-miR-219a-5p
- hsa-miR-3184-3p
- hsa-miR-320b
- hsa-miR-320c
- hsa-miR-320d
- hsa-miR-340-5p
- hsa-miR-346
- hsa-miR-365a-3p
- hsa-miR-365b-3p
- hsa-miR-378a-5p
- hsa-miR-378b
- hsa-miR-378c
- hsa-miR-378d
- hsa-miR-378e
- hsa-miR-378f
- hsa-miR-378h
- hsa-miR-378i
- hsa-miR-384
- hsa-miR-409-5p
- hsa-miR-422a
- hsa-miR-429
- hsa-miR-4429
- hsa-miR-488-3p
- hsa-miR-490-3p
- hsa-miR-491-3p
- hsa-miR-532-3p
- hsa-miR-5590-3p
- hsa-miR-582-3p
- hsa-miR-6866-3p
- hsa-miR-7153-5p
